Heavy Metal Toxicity
Rattus norvegicus, Rat Genome Database disease ontology annotations

Poisoning that results from chronic or acute ingestion, injection, inhalation, or skin absorption of HEAVY METALS. Acute and chronic exposures can cause ANEMIA; KIDNEY and LIVER damage; PULMONARY EDEMA; MEMORY LOSS and behavioral changes; bone deformities in children; and MISCARRIAGE or PREMATURE LABOR in pregnant women. (MESH)

Identifier: DOID:9000659
Synonyms: chronic heavy metal poisoning; heavy metal poisoning
Parent terms: is a Poisoning
Evidence codes: IEP expression pattern; ISO sequence orthology

Genes annotated directly (2):
- Daxx (death-domain associated protein): IEP PMID:17692352
- Kdm3b (lysine demethylase 3B): ISO from CTD PMID:21262293
